GNB3 (Homo sapiens): relations recorded in MSigDB transcription factor motif sets

GNB3 has its expression controlled by CRX; DDIT3; GATA1; GFI1; LHX3; MYOD1; MYOG; OR5I1; PITX2; POU2F1; POU3F2; REPIN1; STAT1; TCF12; TCF3; TFAP4; TFCP2; UBP1.